Organism: Homo sapiens
Source: miEAA, miRTarBase mature

microRNAs (1):
hsa-miR-375-3p

microRNA set: RPGR
